iron ion transport
Homo sapiens, Harmonizome dataset GO Biological Process Annotations 2023

The directed movement of iron (Fe) ions into, out of or within a cell, or between cells, by means of some agent such as a transporter or pore. (Gene Ontology, GO_0006826)

Link: http://amigo.geneontology.org/amigo/term/GO_0006826
Set type: biological process
Association: gene-biological process associations from curated gene annotations
Measurement: association by literature curation

Genes (25):
ABCB7, ARHGAP1, CLTC, CP, DNM2, F3, FTH1, HEPH, HEPHL1, LMTK2, LTF, MCOLN1, MELTF, RAB11B, REP15, SCARA5, SLC11A1, SLC11A2, SLC39A14, SLC40A1, SLC41A2, STEAP3, TFR2, TFRC, TTYH1
